Organism: Homo sapiens
Source: Enrichr library ENCODE Histone Modifications 2015
Set type: genes marked by a histone modification in a cell type, from ChIP-seq
Resource: http://genome.ucsc.edu/ENCODE/downloads.html

Genes (1999):
AARS1, AARSD1, AASDH, ABAT, ABCB5, ABCC4, ABCG2, ABHD1, ABHD5, ABI2, ABL2, ABTB1, ACACA, ACAD10, ACAD11, ACADS, ACADSB, ACBD3, ACBD4, ACBD6, ACE2, ACOT11, ACOT8, ACP2, ACTR10,
ACTR2, ACTR5, ADAMTS14, ADAMTS17, ADGRA2, ADGRG1, ADO, ADPRS, AEN, AFG3L1P, AFG3L2, AGBL4, AGFG1, AGK, AGR2, AGTR1, AIFM1, AIP, AK1, AKAP8L, AKR1B1, AKR1C4, AKR7A2, ALG14, ALG8,
ALKBH1, ALKBH3, ALOX12B, ALPK1, AMIGO1, AMZ2P1, ANAPC1, ANAPC10, ANAPC11, ANGEL1, ANGPTL4, ANKDD1A, ANKFY1, ANKRD1, ANKRD33B, ANKRD44, ANKRD45, ANKRD52, ANKRD54, ANKRD63, ANKS6, ANO6, ANO8, ANXA2R, ANXA3,
ANXA5, AP1AR, AP1M2, AP2A2, AP4M1, AP5M1, APBB3, APEX1, APLF, APOBEC3C, APOC1, APPL1, APTX, AQR, AR, ARAP1, ARFGEF2, ARFIP2, ARHGAP11A, ARHGAP27, ARHGAP42, ARHGAP6, ARHGEF19, ARHGEF40, ARID3B,
ARIH1, ARIH2, ARK2N, ARL2, ARL2-SNX15, ARL2BP, ARL6, ARMC10, ARMC6, ARMC7, ARMC9, ARMH4, ARPC1A, ARPP19, ARRB1, ARSK, ART5, ARVCF, ASAP2, ASB1, ASB8, ASXL1, ATAD5, ATG101, ATG12,
ATG2A, ATG9A, ATL1, ATL2, ATOSB, ATOX1, ATP5F1C, ATP5F1E, ATP5MC2, ATP5MK, ATP6V0B, ATP6V0D2, ATP6V1D, ATP8A1, ATRNL1, AVL9, B3GALT6, B9D1, BAX, BAZ1B, BBLN, BBS5, BCAS2, BCAS3, BCCIP,
BCKDHB, BCKDK, BCL2L13, BCL2L2, BCL2L2-PABPN1, BECN1, BHMT2, BLOC1S2, BLVRA, BLZF1, BMF, BMPR1A, BMPR2, BOK-AS1, BOLA3, BORCS8, BORCS8-MEF2B, BPHL, BPNT1, BRD9, BROX, BSCL2, BTBD10, BTBD9, BTD,
BTG4, C11orf24, C11ORF48, C11orf52, C11orf71, C11orf91, C17orf75, C19orf25, C1GALT1, C1orf159, C1QL1, C2CD2L, C3AR1, C3orf62, C3orf70, C6orf89, C9orf152, CABCOCO1, CACFD1, CACNA2D1, CACTIN, CALR3, CAMK1, CAMK4, CAMKMT,
CAMLG, CAPG, CAPN1, CAPS2, CAPZB, CARMIL1, CARMIL3, CASC15, CASC2, CC2D2A, CCDC12, CCDC121, CCDC122, CCDC134, CCDC15, CCDC163, CCDC180, CCDC184, CCDC24, CCDC34, CCDC63, CCDC87, CCN4, CCNP, CCT3,
CCT4, CCT5, CCT6A, CD200R1, CD2BP2, CD36, CD46, CD74, CD8A, CD9, CD96, CDC14B, CDC26, CDC37L1, CDC42EP3, CDH18, CDH2, CDH9, CDK11A, CDK11B, CDK15, CDK19, CDK7, CDKL3, CDKL5,
CDYL2, CEMIP, CENPH, CEP131, CEP135, CEP152, CEP162, CEP192, CEP295, CEP44, CEP57L1, CEP72, CERS2, CERS4, CES3, CES4A, CETN3, CFAP157, CFAP221, CFAP410, CFAP52, CFAP61, CFAP68, CFAP73, CFL1P1,
CGGBP1, CHCHD10, CHCHD3, CHCHD4, CHD4, CHD7, CHD8, CHERP, CHLSN, CHM, CHMP2B, CHPF2, CHRDL1, CHST13, CHST6, CHTF18, CHTF8, CHTOP, CIAO3, CIB1, CIB2, CIMIP5, CIPC, CISH, CKMT2,
CLDN17, CLDN7, CLEC1A, CLNS1A, CLSTN3, CLU, CMTM5, CNOT10, CNOT4, CNPY4, CNTFR, CNTNAP2, COA1, COA3, COBLL1, COG3, COG8, COIL, COL21A1, COL3A1, COL4A5, COL5A1, COMMD10, COMMD3, COMMD3-BMI1,
COPE, COPS7B, COQ2, COX10, COX4I1, COX6A1, COX7A2, COX7C, CP, CPAP, CPLANE1, CPLANE2, CPSF1, CPSF2, CPSF7, CPXCR1, CR1, CRABP2, CRACDL, CREB3L1, CREB3L4, CREBZF, CRYBA1, CSDC2, CSPG4,
CSTB, CTDNEP1, CTH, CTNNA1, CTNNBL1, CTNS, CTSD, CTSL, CWC25, CWC27, CWF19L1, CXCL2, CYB561D2, CYB5R5, CYBC1, CYGB, CYP2J2, CYP2S1, CYP2U1, CYP4F12, CYP51A1, CYP7B1, CYSRT1, DAAM2, DAGLA,
DAW1, DBI, DCAF11, DCK, DCP2, DCTN3, DCTN5, DCUN1D2, DDB1, DDIT4L, DDX21, DDX31, DDX41, DDX51, DDX52, DEFB135, DELE1, DENND6B, DERA, DGCR6L, DGKG, DHRS4L2, DHX15, DHX34, DHX8,
DICER1, DIMT1, DIP2A, DIRAS2, DIS3, DISP1, DISP3, DIXDC1, DLEU2, DLG1, DLG4, DLG5, DLGAP1, DLK2, DMKN, DMTF1, DNAAF10, DNAH12, DNAH7, DNAJC25, DNAJC25-GNG10, DNAJC30, DNAJC6, DNAJC9, DNLZ,
DNPH1, DNTTIP2, DOCK2, DOK4, DOLPP1, DPH3, DPP7, DPY19L4, DPY30, DRAM2, DRC11, DRC12, DSG1, DTWD1, DUS1L, DUSP18, DUSP3, DYNLRB2, DYNLT1, DYRK3, DZANK1, E2F2, E2F4, E2F6, E2F7,
EBLN3P, EBP, ECHS1, ECM2, ECT2L, EDEM2, EEIG1, EFCAB10, EFCAB12, EGR3, EHD4, EIF2B2, EIF2B5, EIF3A, EIF3H, EIF3J, EIF3L, EIF3M, EIF4B, EIF4EBP3, EIF5A, ELAPOR1, ELAVL4, ELL3, ELMO2,
ELMOD2, ELMOD3, ELP3, EMC2, EMC8, EMCN, EMID1, EMP3, EMSY, ENDOD1, ENO4, ENPP1, ENPP2, ENPP4, ENPP5, ENTPD2, ENTPD3, ENTPD4, ENTR1, EPB41L4A, EPG5, EPM2AIP1, EPS8L1, ERCC2, ERCC6L,
ERGIC3, ERI1, ERLIN1, ERN1, ERV3-1, ESD, ETNK2, ETS1, EVPL, EXD3, EXOC3-AS1, EXOC5, EXOSC1, FAAP100, FADS6, FAIM2, FAM110D, FAM120B, FAM13A, FAM13B, FAM149A, FAM181A-AS1, FAM186A, FAM199X, FAM20B,
FAM32A, FAM3A, FAM53A, FAM76A, FAM78B, FANCI, FASTKD3, FASTKD4, FAU, FBF1, FBRSL1, FBXL13, FBXL14, FBXL19, FBXL3, FBXL7, FBXO10, FBXO22, FBXO25, FBXO3, FBXO46, FCHSD1, FEM1B, FER1L4, FGF14-IT1,
FGF23, FGFBP2, FGFR1OP2, FKBP2, FLCN, FLI1, FLT3, FLVCR1, FMC1, FMNL1, FNBP4, FNDC7, FNIP1, FOXI3, FOXP1, FOXRED2, FRG1, FRG1BP, FRMD4A, FRMD4B, FSBP, FST, FSTL1, FUBP3, FZD9,
G6PD, GABARAP, GABRR1, GALK2, GALNT3, GAN, GARIN5A, GASK1A, GATC, GATD3, GBA1LP, GBP1P1, GCA, GCC2, GCHFR, GCOM1, GDI2, GEMIN2, GEN1, GFER, GFM2, GFRA2, GGA1, GGACT, GGT1,
GID8, GJA1, GJA4, GJB3, GJB5, GK, GLB1L, GLB1L3, GLIPR2, GLMP, GLP1R, GLRX5, GMDS, GNA11, GNA12, GNA14, GNAI1, GNG7, GNL2, GNL3, GNMT, GNPNAT1, GNPTAB, GNPTG, GNS,
GOLGA8A, GOLGA8B, GOLGB1, GPC3, GPC4, GPR150, GPR162, GPR176, GPR180, GPR75, GPR75-ASB3, GPX8, GRAMD4, GRB2, GRIA3, GRIN3A, GRK3, GRK4, GRTP1, GSTCD, GSTM4, GSTP1, GTF2F2, GTF3C1, GTF3C4,
GTF3C5, GTPBP1, GTSE1, GUF1, GUSB, GUSBP4, GXYLT1, GYS1, H2AC14, H2AZ2, H2BC17, H2BC18, H2BC4, H2BC6, H2BC7, HACD1, HACD3, HACD4, HACE1, HARS1, HARS2, HAS2, HASPIN, HAUS5, HAUS6,
HBS1L, HCN1, HCN3, HDAC10, HDAC5, HDHD2, HDLBP, HEATR5A, HEATR5B, HEATR6, HERC1, HEXA-AS1, HEYL, HIBADH, HID1, HIGD2B, HIP1, HIPK3, HMGA1P7, HMGXB3, HNRNPK, HNRNPLL, HNRNPM, HNRNPU, HOGA1,
HOMEZ, HOTTIP, HOXD1, HPS3, HPS4, HPS5, HR, HRH2, HRK, HS1BP3, HSBP1, HSD17B14, HSF1, HSPA9, HSPBP1, HTATIP2, HTATSF1, HTR3E, HTR7, HYCC2, HYOU1, IDI1, IFI27L1, IFI27L2, IFITM1,
IFITM2, IGF1R, IGFL3, IKBKB, IL10RA, IL13RA1, IL18, IL1B, IL1RAP, IL1RAPL2, IL32, IL34, ILK, IMPA1, INAVA, ING4, INIP, INKA2, INSYN2A, INTS13, INTS3, IPO11, IPO13, IPPK, IQCB1,
IQCC, IQCH, IRAK3, IRGQ, IRS4, ISG15, ISM2, ISOC2, ITGA10, ITGB6, ITPKA, ITPR2, ITSN1, JADE2, JAK3, JPH1, KANK3, KASH5, KATNBL1, KCMF1, KCNE2, KCNF1, KCNH1, KCNN4, KCTD15,
KCTD19, KCTD4, KDELR3, KDF1, KDM1B, KDM5A, KHDRBS1, KIAA0319, KIAA1191, KIF14, KIF20B, KIF24, KIF3C, KIF6, KIF9, KIRREL2, KLF2, KLHDC1, KLHL18, KLHL25, KLHL26, KLK13, KLK8, KLRC1, KRAS,
KRCC1, KRR1, KRT16, KRT40, KRTAP21-3, KTN1-AS1, KY, L2HGDH, LAMC1, LAMTOR4, LARS1, LAS1L, LASP1, LCE1C, LCE1E, LCE3D, LCORL, LETMD1, LHFPL3, LIAT1, LIG1, LINC00028, LINC00113, LINC00114, LINC00265,
LINC00336, LINC00479, LINC00526, LINC01121, LINC01530, LINC03033, LIPH, LLGL2, LMAN1, LNX2, LOC100128164, LOC100129427, LOC100129480, LOC100129518, LOC100130581, LOC100130987, LOC100131060, LOC100131176, LOC100131289, LOC100132273, LOC100132707, LOC100133091, LOC100133991, LOC100190938, LOC100270746,
LOC100270804, LOC100272217, LOC100287015, LOC100287177, LOC100288428, LOC100379224, LOC100499177, LOC100499467, LOC100499484, LOC100505478, LOC100505549, LOC100505676, LOC100505715, LOC100505783, LOC100505826, LOC100506229, LOC100506385, LOC100506866, LOC100506939, LOC100506963, LOC100506994, LOC100507055, LOC100507266, LOC100507462, LOC100507564,
LOC100507634, LOC143666, LOC144481, LOC147727, LOC147804, LOC148413, LOC152225, LOC158572, LOC253039, LOC257358, LOC283481, LOC283922, LOC284751, LOC284798, LOC285501, LOC285540, LOC285629, LOC338739, LOC339529, LOC388796, LOC389705, LOC391322, LOC400657, LOC441242, LOC643339,
LOC643733, LOC643770, LOC644838, LOC645513, LOC646762, LOC648809, LOC728024, LOC728558, LOC729506, LOC96610, LPAR2, LPAR3, LPCAT4, LRBA, LRCH4, LRIG2, LRP12, LRP6, LRPAP1, LRRC27, LRRC34, LRRC3B, LRRC46, LRRC8B, LRRIQ3,
LRRTM2, LRWD1, LSM4, LTBP3, LUZP2, LYRM7, LYSMD3, LYVE1, MAB21L3, MACC1, MAD2L1BP, MAFB, MAGOH, MAN1B1, MAP3K11, MAP3K15, MAPK9, MAPKAP1, MAPKAPK3, MAPT, MARK2, MATN3, MAZ, MBD3, MBIP,
MBOAT1, MBOAT2, MBTPS1, MC4R, MCCC2, MCEE, MCMDC2, MCPH1, MCTP1, MDH1, MDH1B, MDM4, MED23, MED24, MED25, MEI1, MELTF-AS1, METTL3, MFAP5, MFSD2B, MGAT5B, MGC27382, MGP, MIA2, MIAT,
MICOS10, MICOS10-NBL1, MIDEAS, MIER1, MINDY4, MIOS, MIR1281, MIR155HG, MIR3622B, MIR423, MIR425, MIR4279, MIR4295, MIR4439, MIR4453, MIR4523, MIR4636, MIR4651, MIR4787, MIR548AD, MIR574, MIR632, MIR639, MIR874, MIS18A,
MITF, MKNK1, MMADHC, MMP10, MMS22L, MOAP1, MOB1B, MOCOS, MON1A, MORN1, MORN2, MOSPD2, MPP2, MPPE1, MPST, MPV17, MRE11, MRGPRE, MRM3, MRPL12, MRPL16, MRPL19, MRPL20, MRPL41, MRPL49,
MRPL52, MRPS12, MRPS16, MRPS18A, MRPS21, MRPS24, MRPS27, MRPS35, MRPS7, MRPS9, MRTO4, MSANTD4, MSL3B, MSX1, MT1F, MT1X, MTARC2, MTERF2, MTERF4, MTG2, MTIF2, MTX3, MUC20, MYBBP1A, MYCBP,
MYNN, MYO1D, MYO5A, MYOF, MYOT, MYOZ2, MYZAP, MZT1, MZT2A, NAA38, NAE1, NALCN, NAPG, NARS1, NARS2, NAT14, NBAS, NCAM2, NCAPD3, NCKAP5, NCKAP5L, NCKIPSD, NCOA7, NCS1, NCSTN,
NDUFA13, NDUFA6, NDUFAF5, NDUFAF6, NDUFB5, NDUFV2, NDUFV3, NEK11, NEMP1, NEO1, NEURL1B, NFATC3, NFE2, NFRKB, NHS, NHSL2, NKAPL, NME1, NME1-NME2, NME7, NOB1, NOC3L, NODAL, NOL10, NOL11,
NOL8, NOP53, NPAS3, NPAT, NPC2, NPM3, NQO1, NR1H2, NR1I3, NRARP, NRG1, NRROS, NSD2, NSMF, NSUN2, NT5C1A, NT5E, NTNG2, NTPCR, NTSR1, NUB1, NUCB2, NUCKS1, NUDT18, NUDT21,
NUDT22, NUF2, NUMBL, NUP214, NUP35, NUP42, NUP43, NUTF2, NWD1, NXF3, OAS2, OAS3, ODC1, OGFOD3, OGT, OLA1, OPA1, OPA3, OPTN, ORAI2, ORMDL1, OSBPL6, OSBPL7, OSGEP, OTUD5,
OTUD6B, OTULIN, OVCA2, OXLD1, P2RX7, P2RY6, PAAF1, PACS2, PACSIN1, PAFAH2, PAGR1, PAK1IP1, PAK4, PALB2, PAN3, PANK3, PAPLN, PARD3, PARD3B, PARK7, PARS2, PAXBP1, PBXIP1, PCBD2, PCBP4,
PCDH18, PCDHA10, PCDHA13, PCDHB14, PCDHB15, PCDHB6, PCDHB9, PCDHGA7, PCDHGB3, PCED1A, PCGF3, PCLO, PCM1, PCNT, PCNX4, PCYOX1, PCYT1A, PDCD2, PDK3, PDLIM7, PDPR, PDSS1, PDSS2, PDXP, PDZRN3,
PEAR1, PEMT, PEX11A, PEX11G, PEX6, PEX7, PFKL, PGM5P2, PGS1, PHB2, PHF14, PHF2, PHF20L1, PHF24, PHKG1, PHLDB2, PHOSPHO2, PHOSPHO2-KLHL23, PHYHIPL, PI15, PIGC, PIGH, PIGQ, PIGX, PIGY,
PIH1D2, PIM2, PINX1, PKD2, PKHD1L1, PLA2R1, PLAUR, PLD5, PLEKHA1, PLEKHA8P1, PLEKHM1P1, PLGRKT, PLLP, PLOD1, PLOD3, PLPPR1, PLS1, PLXNA3, PMPCB, PMS2, PNKD, PNMA8A, PODXL, POFUT1, POLA2,
POLD3, POLR1A, POLR1F, POLR2J, POLR2M, POLR3A, POLR3D, PON2, POP4, POP7, PPAN, PPAN-P2RY11, PPBP, PPFIA1, PPFIBP1, PPIF, PPIH, PPIL2, PPM1G, PPP1R12C, PPP1R14C, PPP1R36, PPP1R3C, PPP2R5D, PPP4R2,
PPP5C, PPWD1, PRCD, PRDX2, PRDX6, PRELID2, PREX2, PRKAB1, PRKACB, PRKCQ, PRKCSH, PRKN, PRKRIP1, PRL, PRMT2, PRMT7, PRMT9, PRORSD1P, PROX1, PRPF4, PRRT2, PRSS12, PRSS22, PRXL2C, PSAP,
PSG4, PSMB5, PSMB6, PSMB7, PSMC3IP, PSMD11, PSMD14, PSMD7, PSMD9, PSME1, PTCD3, PTCHD4, PTGER2, PTGES3, PTPN18, PTPRJ, PTRH1, PUM1, PURG, PUS1, PXYLP1, QARS, QNG1, QRSL1, QSOX1,
QTGAL, RAB11FIP1, RAB18, RAB24, RAB28, RAB2B, RAB30, RAB33B, RAB5A, RAB5C, RABL2A, RABL2B, RAD21-AS1, RAD23B, RAD54L, RAD9A, RAET1L, RAMP2, RANBP2, RANBP9, RANGAP1, RAPGEF2, RARS1, RARS2, RASL11B,
RASSF1, RASSF7, RASSF9, RBM14, RBM14-RBM4, RBM19, RBM25, RBM33, RBMX2, RBSN, RDX, RECQL4, RELB, RELL1, RELN, RERE, RERG, RETREG3, REXO1, REXO2, REXO4, RFC4, RFC5, RFX5, RGL1,
RGP1, RGS16, RGS22, RGS7, RGS9BP, RHBDF2, RHOBTB1, RHOG, RHOQ, RHOT1, RHOV, RIC3, RICTOR, RIDA, RILPL2, RIMKLA, RIMKLB, RIMS1, RIN3, RIOK2, RIPOR2, RLBP1, RLF, RLN1, RMC1,
RMND5A, RMRP, RNASEH1, RNASEH1-DT, RNASET2, RNF103-CHMP3, RNF121, RNF123, RNF139, RNF185, RNF212, RNF222, RNF4, RNU6ATAC, ROPN1L, ROS1, RPAP3, RPIA, RPL11, RPL31, RPL36A, RPL36A-HNRNPH2, RPL38, RPL39L, RPL5,
RPS19, RPS20, RPS24, RPS27, RPS3, RPS6KB2, RRAGA, RRAGC, RRM2B, RRP36, RRP7BP, RRS1, RSPH1, RSPRY1, RSRP1, RTF2, RTKN2, RTL5, RTL8C, RTL9, RTN2, RUNDC1, RUSF1, RXFP1, RYR3,
S100A10, S100A2, SACK1H, SAFB, SAP18, SAP30BP, SAP30L, SAR1A, SARNP, SART1, SC5D, SCARA3, SCARB2, SCFD2, SCGN, SCRIB, SCYL3, SDE2, SDF2, SDHAF4, SDR39U1, SEC13, SEC14L1, SEC23A, SEC24C,
SEC24D, SEC31A, SEC62, SELENOM, SEM1, SEMA6A, SEMA6C, SEPSECS, SEPTIN7, SEPTIN7P2, SEPTIN7P9, SERHL2, SERP1, SERPINA1, SERPINB7, SERTAD3, SETD4, SETD6, SETDB1, SFPQ, SFTA1P, SH3GLB1, SHC4, SHE, SHISA5,
SHISA8, SHKBP1, SHQ1, SHROOM4, SIAE, SIGMAR1, SIRPG, SIRT1, SIRT5, SKA3, SKP2, SLAIN1, SLAMF9, SLC14A2, SLC16A10, SLC16A12, SLC16A13, SLC17A9, SLC19A2, SLC19A3, SLC22A16, SLC22A4, SLC25A11, SLC25A12, SLC25A19,
SLC25A25, SLC25A4, SLC25A40, SLC25A44, SLC25A5, SLC26A6, SLC2A10, SLC30A1, SLC30A5, SLC35A3, SLC35B2, SLC35E2B, SLC38A3, SLC38A6, SLC39A6, SLC40A1, SLC43A2, SLC44A3, SLC50A1, SLC52A1, SLC52A3, SLC5A6, SLC60A2, SLC6A20, SLC71A2,
SLC7A6OS, SLC9B1, SLC9C1, SLIRP, SLIT3, SMAD3, SMAD4, SMC1A, SMC3, SMCHD1, SMIM10L2B, SMIM20, SMNDC1, SMYD4, SNAPC1, SNHG15, SNHG20, SNORD49B, SNRNP27, SNRPB2, SNRPD1, SNTA1, SNW1, SNX14, SNX15,
SNX18, SNX30, SOBP, SOCS4, SOCS5, SOWAHD, SOX21, SOX5, SP140L, SP2, SPAG17, SPAG5-AS1, SPATA24, SPATA32, SPATA7, SPATS2, SPC24, SPDYA, SPECC1, SPEF2, SPEN-AS1, SPG7, SPINK2, SPIRE1, SPIRE2,
SPMAP1, SPMIP3, SPNS1, SPP1, SPRING1, SPRR2E, SPRYD3, SPSB2, SPTY2D1, SQOR, SRD5A1, SRD5A2, SRGN, SRP68, SRRD, SRRT, SRSF7, SS18L1, SSR1, SSRP1, SSU72, ST6GALNAC4, ST7-AS1, ST8SIA6, STAG3L4,
STAM, STARD9, STAT1, STEAP1B, STK11IP, STK16, STK25, STK32C, STK4, STMP1, STRA6, STRBP, STX12, STX2, STXBP2, STYXL1, SUCLA2, SUGP2, SUGT1, SUMO3, SUN1, SUOX, SUPT5H, SV2A, SWAP70,
SWI5, SYDE2, SYNGR1, SYT14, SYVN1, SZT2, TAC1, TADA1, TADA2A, TAF13, TAF1A, TAF2, TAF7, TAF9B, TAGLN, TAMM41, TANGO2, TAPBPL, TASP1, TBC1D31, TBC1D7, TBC1D9B, TBL1X, TBL2, TBL3,
TBX20, TBXT, TCEANC, TCIRG1, TDG, TEAD3, TEC, TECR, TEDC2, TENT5A, TEP1, TESMIN, TFEC, TGFB1I1, TGFBRAP1, THADA, THAP1, THAP10, THAP4, THAP8, THBD, THEM6, THOC7, TIGD7, TIMELESS,
TIMM21, TIMM22, TIMM29, TIMM44, TIMM8B, TINCR, TIPE1, TKFC, TLCD2, TM2D3, TM6SF1, TM9SF1, TMA7, TMC5, TMED10, TMED7, TMED7-TICAM2, TMED9, TMEM106A, TMEM11, TMEM114, TMEM116, TMEM120B, TMEM121B, TMEM126A,
TMEM129, TMEM143, TMEM147, TMEM14A, TMEM150C, TMEM167B, TMEM181, TMEM184B, TMEM205, TMEM207, TMEM209, TMEM212, TMEM215, TMEM230, TMEM25, TMEM250, TMEM259, TMEM35A, TMEM39A, TMEM52, TMEM54, TMEM70, TMEM71, TMEM87B, TMEM9B,
TMTC4, TMX1, TNFRSF19, TNFSF12, TNFSF12-TNFSF13, TNIK, TNK1, TOMM22, TOMM7, TOP3A, TP53RK, TPGS2, TPI1, TPP2, TRABD2A, TRAM1L1, TRAP1, TRAPPC13, TRAPPC2, TRAPPC2B, TRAPPC6B, TREM2, TRIAP1, TRIM25, TRIM35,
TRIM4, TRIM52, TRIP12, TRIP13, TRMT5, TRMT6, TRMT61B, TRNT1, TRPC4AP, TRPV4, TRPV6, TSC2, TSG101, TSPAN10, TSPAN17, TSPAN31, TSPAN9, TSPYL2, TSR3, TTBK2, TTC12, TTC14, TTC27, TTC38, TTC8,
TTLL7, TTPA, TUBE1, TWF2, TWSG1, TXNDC16, TXNL4A, TYRO3, TYW3, UAP1L1, UBA6, UBE2F, UBE2F-SCLY, UBE2G2, UBE2K, UBE2V1, UBE2Z, UBTD1, UBTD2, UBXN8, UEVLD, UGCG, ULBP1, ULK3, UNC79,
UPF1, UPF3A, UQCRB, URM1, USE1, USP18, USP24, USP31, USP32, USP53, USP6NL, UTP3, UTP4, VAMP3, VAPA, VBP1, VCAM1, VCF2, VCPIP1, VEGFB, VILL, VMA22, VPS11, VPS16, VPS18,
VPS26C, VPS4A, VPS51, VPS54, VRK3, VWA3B, VWA8, WASF1, WASHC2EP, WBP1L, WBP2, WBP2NL, WDHD1, WDR20, WDR3, WDR36, WDR37, WDR48, WDR54, WDR55, WDR5B, WDR77, WFS1, WNT10A, WNT5A,
WRNIP1, WSCD2, WTAP, WWC2-AS2, XK, XPC, XPO6, XRN2, XRRA1, YAE1, YBX3, YIPF2, YIPF4, YIPF5, YIPF6, YLPM1, YPEL1, YPEL3, YTHDF1, YWHAQ, ZAR1L, ZBED5, ZBED8, ZBTB20, ZBTB26,
ZBTB35, ZBTB6, ZC2HC1A, ZC3H18, ZDHHC21, ZDHHC24, ZDHHC3, ZDHHC6, ZDHHC7, ZFAND6, ZFP30, ZFP36L1, ZFP69, ZFTA, ZFYVE1, ZFYVE16, ZKSCAN7, ZKSCAN8, ZMYM4, ZMYND10, ZNF112, ZNF12, ZNF142, ZNF16, ZNF17,
ZNF174, ZNF197, ZNF202, ZNF213, ZNF226, ZNF232, ZNF239, ZNF252P, ZNF271P, ZNF273, ZNF275, ZNF300, ZNF304, ZNF317, ZNF321P, ZNF324B, ZNF326, ZNF346, ZNF354C, ZNF440, ZNF444, ZNF470, ZNF48, ZNF488, ZNF502,
ZNF513, ZNF514, ZNF527, ZNF529, ZNF547, ZNF566, ZNF57, ZNF577, ZNF582, ZNF586, ZNF598, ZNF614, ZNF622, ZNF623, ZNF625, ZNF625-ZNF20, ZNF629, ZNF658, ZNF670, ZNF670-ZNF695, ZNF677, ZNF681, ZNF687, ZNF696, ZNF7,
ZNF71, ZNF75A, ZNF761, ZNF763, ZNF771, ZNF774, ZNF780B, ZNF783, ZNF791, ZNF8, ZNF813, ZNF830, ZNF845, ZNF875, ZNF890P, ZNHIT6, ZPBP, ZRANB2, ZRANB3, ZSCAN12, ZSCAN2, ZSCAN30, ZSCAN9, ZYG11B

Set: H2AFZ mammary epithelial cell hg19
